Organism: Drosophila melanogaster
Source: FlyEnrichr library GO Biological Process GeneRIF Predicted zscore
Set type: genes predicted for the term from their co-expression with genes already linked to it

Genes (81):
- 2mit (2mit)
- Ace (Acetylcholine esterase)
- Actbeta (Activin-beta)
- AGO1 (Argonaute-1)
- Alk (Anaplastic lymphoma kinase)
- app (approximated)
- Appl (beta amyloid protein precursor-like)
- bchs (blue cheese)
- brp (bruchpilot)
- bun (bunched)
- bves (bves)
- CadN (Cadherin-N)
- Cadps (Calcium-dependent secretion activator)
- CASK (CASK)
- Cds (CDP-diacylglycerol synthase)
- Cow (Carrier of Wingless)
- cpo (couch potato)
- csw (corkscrew)
- CYLD (Cylindromatosis)
- Dap160 (Dynamin associated protein 160)
- dnc (dunce)
- Dscam2 (Down syndrome cell adhesion molecule 2)
- eIF4EHP (eukaryotic translation initiation factor 4E homologous protein)
- Eip75B (Ecdysone-induced protein 75B)
- Eip93F (Ecdysone-induced protein 93F)
- fab1 (fab1 kinase)
- fred (friend of echinoid)
- futsch (futsch)
- Galphao (G protein alpha subunit o)
- Galphaq (G protein alpha subunit q)
- Gfrl (Glial cell line-derived neurotrophic family receptor-like)
- gish (gilgamesh)
- Hr3 (Hormone receptor 3)
- Hs3st-A (Heparan sulfate 3-O sulfotransferase-A)
- Lar (Leukocyte-antigen-related-like)
- Lgr1 (Leucine-rich repeat-containing G protein-coupled receptor 1)
- lilli (lilliputian)
- lqf (liquid facets)
- mbl (muscleblind)
- mei-P26 (meiotic P26)
- mGluR (metabotropic Glutamate Receptor)
- Nf1 (Neurofibromin 1)
- Nlg3 (Neuroligin 3)
- norpA (no receptor potential A)
- Nrx-1 (Neurexin 1)
- nSyb (neuronal Synaptobrevin)
- Octalpha2R (alpha2-adrenergic-like octopamine receptor)
- orb2 (orb2)
- pan (pangolin)
- Pdp1 (PAR-domain protein 1)
- PDZ-GEF (PDZ domain-containing guanine nucleotide exchange factor)
- pHCl-1 (pH-sensitive chloride channel 1)
- Pka-C1 (Protein kinase, cAMP-dependent, catalytic subunit 1)
- Plc21C (Phospholipase C at 21C)
- ps (pasilla)
- Rbfox1 (RNA-binding Fox protein 1)
- Rbp (RIM-binding protein)
- rdgB (retinal degeneration B)
- rg (rugose)
- RhoGEF3 (Rho guanine nucleotide exchange factor 3)
- rut (rutabaga)
- Schip1 (Schwannomin interacting protein 1)
- Sema1a (Semaphorin 1a)
- sgg (shaggy)
- shakB (shaking B)
- Shal (Shaker cognate l)
- shep (alan shepard)
- side (sidestep)
- Sik2 (Salt-inducible kinase 2)
- spen (split ends)
- Srpk79D (Serine-arginine protein kinase at 79D)
- Syn (Synapsin)
- Syt1 (Synaptotagmin 1)
- Ten-a (Tenascin accessory)
- ths (thisbe)
- tio (tiptop)
- Tob (Transducer of ERBB2)
- toc (toucan)
- tow (target of wingless)
- unc-13 (unc-13)
- wdb (widerborst)

Gene list: regulation of membrane potential (GO:0042391)
